γδ17 T cell, Undefined
Mus musculus, CellMarker 2.0

Papers: IL-7-dependent compositional changes within the γδ T cell pool in lymph nodes during ageing lead to an unbalanced anti-tumour response. EMBO reports 2019 (PMID 31283095)
Tissue: Undefined
Condition: normal

Marker genes (2):
- Vγ6: experiment (PMID 31283095)
- Vγ4: experiment (PMID 31283095)
